# retinitis pigmentosa 59

Organism: Saccharomyces cerevisiae S288C
Source: Alliance of Genome Resources disease annotations
Evidence codes: IEA electronic annotation

A retinitis pigmentosa that has material basis in mutation in the DHDDS gene on chromosome 1p36.11.

Associated genes (2):
- RER2 (ditrans,polycis-polyprenyl diphosphate synthase): implicated via orthology, IEA based on DHDDS (Hsa), Dhdds (Dme), Dhdds (Mmu)
- SRT1 (ditrans,polycis-polyprenyl diphosphate synthase): implicated via orthology, IEA based on DHDDS (Hsa), Dhdds (Dme), Dhdds (Mmu)

Identifier: DOID:0110352
Synonyms: retinitis pigmentosa type 59; RP59
Parent terms: is a autosomal recessive disease; is a retinitis pigmentosa
